histamine metabolic process
Bos taurus, Gene Ontology annotations

The chemical reactions and pathways involving histamine, a physiologically active amine, found in plant and animal tissue and released from mast cells as part of an allergic reaction in humans.

Identifier: GO:0001692
Synonyms: histamine metabolism
Parent terms: is a biogenic amine metabolic process; is a imidazole-containing compound metabolic process
Child terms with annotated genes: histamine biosynthetic process (1); histamine catabolic process (1)
Aspect: biological process
Evidence codes: IEA electronic annotation

Genes annotated directly (1):
- HNMT (histamine N-methyltransferase): involved in, IEA

Further genes annotated to more specific terms (1):
HDC
